Organism: Homo sapiens
Source: Harmonizome dataset GO Biological Process Annotations
Set type: biological process
Association: gene-biological process associations from curated gene annotations
Measurement: association by literature curation

Genes (265):
ACTR3, AMIGO1, ANAPC2, AP1AR, APOA1, APOE, ARHGAP4, ARHGDIA, ARHGEF1, ARHGEF7, ARPC2, AXIN2, BAMBI, BARHL2, BCL9L, BDNF, BMP2, BMP5, BMPR2, BRAF, C1QBP, CACNA1A, CALR, CAMK2B, CAPRIN1,
CAPRIN2, CARMIL1, CDC42, CDH4, CDK5, CDK5R1, CDKL3, CDKL5, CFL1, CFL2, CHN1, CHRNA3, CHRNB2, CIB1, CIT, CITED1, CNTN2, COL1A1, CRB2, CTNNB1, CTTN, CUL7, CUX1, CUX2, CXCL12,
DAB1, DAB2, DAB2IP, DACT3, DCC, DIXDC1, DMTN, DNM2, DRAXIN, DSCAM, EFNA1, ELL3, EPB41L5, EPHA3, EPHA4, EPHB2, EPHB3, EZH2, FBXW8, FGA, FGB, FGF13, FGG, FLNA, FN1,
FOXA1, FOXA2, FUZ, GCNT2, GDI1, GDNF, GLIPR2, GOLGA4, GORASP1, GPRASP3, GREM1, GRIN1, GSK3B, HPN, IFNG, IL1RAPL1, ILK, ISLR2, IST1, ITGB1BP1, ITPKA, KANK1, KEL, KIF13B, KNDC1,
LDLRAD4, LEF1, LIF, LIMK1, LIMS1, LINGO1, LMTK1, LPAR3, LRP4, LRP8, LRRC4C, LRRK2, LZTS1, MACF1, MAD2L2, MAG, MAP1B, MAPK9, MAPT, MARK2, MBP, MEGF8, MELTF, METRN, MGLL,
MT3, MYADM, MYOC, NDEL1, NEDD4, NEFL, NEFM, NET1, NEUROG3, NGEF, NGF, NGFR, NKX2-1, NKX6-1, NLGN3, NOTCH1, NR2E1, NRCAM, NRP1, NSMF, NTN1, NTRK2, NTRK3, NUMBL, OBSL1,
OLFM1, OLFM4, OMG, OVOL2, PAFAH1B1, PAK3, PAX2, PAX8, PBLD, PDLIM5, PLXNA3, PLXNA4, PLXNB1, PLXNB2, POFUT2, POU3F2, PPP2CA, PQBP1, PREX1, PSEN1, PTEN, PTK2, PTPRD, PTPRO, RAB11A,
RAC1, RAC3, RAP2A, RAPGEF2, RCC2, RELN, RET, RGCC, RHOA, RND2, RNF6, ROBO1, ROBO2, RREB1, RTN4, RTN4R, RUFY3, S100A10, SARM1, SDC2, SDHAF2, SEMA3A, SEMA3F, SEMA4D, SEMA4F,
SEMA5A, SEMA7A, SERPINB3, SFRP1, SFRP2, SHANK3, SHOX2, SIPA1L1, SKIL, SLIT1, SLIT2, SMAD1, SMAD2, SMAD3, SMAD4, SMAD7, SNAI1, SPART, SPP1, SRCIN1, SRF, SS18L1, SSH1, SSH2, SSH3,
STAT1, STK11, STK25, STRAP, SYNGAP1, TACSTD2, TBX5, TGFB1, TGFB1I1, TGFB2, TGFB3, TGFBR1, TGFBR3, THY1, TIAM1, TLX2, TNFRSF12A, TNIK, TNR, TRIOBP, TRPV2, TTC3, TTL, TWF2, TWIST1,
ULK1, ULK2, VASN, VEGFA, WASHC2C, WDR36, WNT3, WNT3A, WNT5A, WNT7A, WNT9B, WWTR1, XK, YWHAH, ZNF703

Gene list: regulation of cell morphogenesis involved in differentiation
Any process that modulates the frequency, rate or extent of cell morphogenesis contributing to cell differentiation. Cell morphogenesis involved in differentiation is the change in form (cell shape and size) that occurs when relatively unspecialized cells acquire specialized structural and/or functional features that characterize the cells, tissues, or organs of the mature organism or some other relatively stable phase of the organism's life history. (Gene Ontology, GO_0010769)
Link: http://amigo.geneontology.org/amigo/term/GO:0010769
